Compounds and their targets, Probes & Drugs
Organism: Homo sapiens

PD092559: CHRNA4 (biochemical pActivity 9.28); CHRNB2 (biochemical pActivity 9.28)
PD092527: CHRNA4 (biochemical pActivity 9.3)
PD181168: CHRNA4 (biochemical pActivity 9.3); CHRNB2 (biochemical pActivity 9.3); CHRNA7 (biochemical pActivity 6.55)
PD092545: CHRNA4 (biochemical pActivity 9.37)
PD092537: CHRNA4 (biochemical pActivity 9.47)
PD092541: CHRNA4 (biochemical pActivity 9.47); CHRNB2 (biochemical pActivity 9.47)
PD092555: CHRNA4 (biochemical pActivity 9.56); CHRNB2 (biochemical pActivity 9.56)
PD092528: CHRNA4 (biochemical pActivity 9.68); CHRNB2 (biochemical pActivity 9.68)
PD092535: CHRNA4 (biochemical pActivity 9.7)
PD092531: CHRNA4 (biochemical pActivity 9.77)
PD092539: CHRNA4 (biochemical pActivity 9.77)
PD092561: CHRNA4 (biochemical pActivity 9.8); CHRNB2 (biochemical pActivity 9.8)
PD092532: CHRNA4 (biochemical pActivity 9.82); CHRNB2 (biochemical pActivity 9.82)
PD092563: CHRNA4 (biochemical pActivity 9.92); CHRNB2 (biochemical pActivity 9.92)
A-366833: CHRNA4 (cellular pActivity 5.26); CHRNB2 (cellular pActivity 5.26)
PREDICENTRINE METHIODIDE: CHRNA4 (cellular pActivity 5.76); CHRNB2 (cellular pActivity 5.76); CHRNA7 (cellular pActivity 4.62)
PD218770: CHRNA4 (cellular pActivity 6.16); CHRNA5 (cellular pActivity 6.16); CHRNB2 (cellular pActivity 6.16)
(Rac)-CP-601927 (hydrochloride): CHRNA4 (cellular pActivity 9.48); CHRNB2 (cellular pActivity 9.48)
ISPRONICLINE: CHRNA4 (partial agonist; biochemical pActivity 6.66; cellular pActivity 6.97; drug target); CHRNB2 (partial agonist; biochemical pActivity 6.66; cellular pActivity 6.97; drug target)
DIANICLINE: CHRNA4 (partial agonist; drug target); CHRNB2 (partial agonist; drug target)
ABT-418: CHRNA5 (biochemical pActivity 6.1); CHRNA7 (biochemical pActivity 5.71); CHRNA4 (biochemical pActivity 8.77)
STILONIUM IODIDE: CHRNA6 (biochemical pActivity 5.34)
PD038349: CHRNA7 (agonist)
TC-6987: CHRNA7 (agonist, modulator; drug target)
[3H]A-585539: CHRNA7 (agonist; biochemical pActivity 10.15)
A-582941: CHRNA7 (agonist; biochemical pActivity 6.57); HTR3A (biochemical pActivity 6.82)
AQW-051: CHRNA7 (agonist; biochemical pActivity 7.57; cellular pActivity 7.41)
NS6740: CHRNA7 (agonist; biochemical pActivity 8.96)
[3H]AZ11637326: CHRNA7 (agonist; biochemical pActivity 9.64)
ABT-126: CHRNA7 (agonist; drug target)
PNU-120596: CHRNA7 (allosteric modulator, modulator; biochemical pActivity 5.82; cellular pActivity 6.66); KMT2A (biochemical pActivity 4.45); MEN1 (biochemical pActivity 4.45)
ivermectin: CHRNA7 (allosteric modulator; biochemical pActivity 5.1); P2RX4 (allosteric modulator; biochemical pActivity 6.6); P2RX7 (allosteric modulator)
JNJ-1930942: CHRNA7 (allosteric modulator; biochemical pActivity 5.38; cellular pActivity 5.72)
NS 1738: CHRNA7 (allosteric modulator; biochemical pActivity 5.47; cellular pActivity 5.47); CHRNA4 (blocker); CHRNA3 (blocker)
BNC375: CHRNA7 (allosteric modulator; biochemical pActivity 5.58; cellular pActivity 5.72)
Spinosad: CHRNA7 (antagonist)
α-conotoxin ArIB: CHRNA7 (antagonist)
[3H]methyllycaconitine: CHRNA7 (antagonist; biochemical pActivity 8.85); CHRNA9 (antagonist); CHRNA10 (antagonist)
PD132535: CHRNA7 (biochemical pActivity 4.02)
Anticaries agent-1: CHRNA7 (biochemical pActivity 4.42)
